# transcription initiation-coupled chromatin remodeling (GO:0045815)

Organism: Mus musculus
Source: miEAA, GO Annotations indirect mature

microRNAs (100):
mmu-miR-876-3p mmu-miR-181d-5p mmu-miR-546 mmu-miR-140-5p mmu-miR-590-3p mmu-miR-3473c mmu-miR-3064-5p mmu-miR-20a-5p mmu-miR-3062-5p mmu-miR-124-3p mmu-miR-28b mmu-miR-148a-3p mmu-miR-26a-5p mmu-miR-669m-3p mmu-miR-148b-3p mmu-miR-122-5p mmu-miR-1a-3p mmu-miR-6951-3p mmu-miR-1964-5p mmu-miR-466a-3p mmu-miR-679-5p mmu-miR-466m-3p mmu-miR-7116-3p mmu-miR-181b-5p mmu-miR-466p-3p
mmu-miR-741-3p mmu-miR-19b-3p mmu-miR-758-3p mmu-miR-206-3p mmu-miR-28c mmu-miR-324-3p mmu-miR-466n-3p mmu-miR-329-3p mmu-miR-5114 mmu-miR-466e-3p mmu-miR-181a-5p mmu-miR-3087-3p mmu-miR-344d-3p mmu-miR-223-3p mmu-miR-129-5p mmu-miR-1896 mmu-miR-451a mmu-miR-709 mmu-miR-1897-5p mmu-miR-543-3p mmu-miR-1960 mmu-miR-5098 mmu-miR-5130 mmu-miR-3065-5p mmu-miR-155-5p
mmu-miR-1264-3p mmu-miR-185-5p mmu-miR-3097-3p mmu-miR-3473b mmu-miR-136-5p mmu-miR-132-3p mmu-miR-666-3p mmu-miR-717 mmu-miR-1188-5p mmu-miR-9-5p mmu-miR-466o-3p mmu-miR-541-5p mmu-miR-152-3p mmu-miR-466d-3p mmu-miR-15a-5p mmu-miR-467g mmu-miR-466b-3p mmu-miR-3085-3p mmu-miR-7b-5p mmu-miR-466f-3p mmu-miR-1b-5p mmu-miR-301b-3p mmu-let-7b-5p mmu-miR-24-3p mmu-miR-126a-5p
mmu-miR-17-5p mmu-miR-1950 mmu-miR-344e-3p mmu-miR-340-5p mmu-miR-7650-3p mmu-miR-138-5p mmu-miR-362-5p mmu-miR-362-3p mmu-miR-181c-5p mmu-miR-3092-3p mmu-miR-3106-5p mmu-miR-377-3p mmu-miR-882 mmu-miR-3057-5p mmu-miR-425-5p mmu-miR-126a-3p mmu-miR-669f-3p mmu-miR-466c-3p mmu-miR-466i-3p mmu-miR-410-3p mmu-miR-466l-3p mmu-miR-297b-3p mmu-miR-3470b mmu-miR-3473a mmu-miR-30e-5p
